# Aryl Hydrocarbon Receptor

Organism: Homo sapiens
Source: miEAA, miRPathDB WikiPathways mature

microRNAs (100):
hsa-let-7a-5p, hsa-let-7b-5p, hsa-miR-1-5p, hsa-miR-101-3p, hsa-miR-1258, hsa-miR-125a-5p, hsa-miR-125b-5p, hsa-miR-126-3p, hsa-miR-1265, hsa-miR-1268a, hsa-miR-1268b, hsa-miR-132-3p, hsa-miR-135a-5p, hsa-miR-139-5p, hsa-miR-142-5p, hsa-miR-143-3p, hsa-miR-145-5p, hsa-miR-146a-5p, hsa-miR-148a-3p, hsa-miR-148a-5p, hsa-miR-148b-3p, hsa-miR-152-3p, hsa-miR-155-5p, hsa-miR-16-5p, hsa-miR-17-5p,
hsa-miR-181a-5p, hsa-miR-193a-3p, hsa-miR-196b-5p, hsa-miR-199a-3p, hsa-miR-199a-5p, hsa-miR-19a-3p, hsa-miR-200b-3p, hsa-miR-200c-3p, hsa-miR-200c-5p, hsa-miR-203a-3p, hsa-miR-203a-5p, hsa-miR-205-5p, hsa-miR-206, hsa-miR-208a-3p, hsa-miR-208b-3p, hsa-miR-20a-5p, hsa-miR-20b-5p, hsa-miR-21-5p, hsa-miR-212-3p, hsa-miR-221-3p, hsa-miR-223-3p, hsa-miR-23b-3p, hsa-miR-26a-5p, hsa-miR-27a-3p, hsa-miR-27b-3p,
hsa-miR-29a-3p, hsa-miR-30a-3p, hsa-miR-30c-5p, hsa-miR-3134, hsa-miR-3157-3p, hsa-miR-323a-3p, hsa-miR-34a-3p, hsa-miR-34a-5p, hsa-miR-34c-5p, hsa-miR-378a-3p, hsa-miR-4253, hsa-miR-429, hsa-miR-4290, hsa-miR-4446-3p, hsa-miR-448, hsa-miR-449a, hsa-miR-451a, hsa-miR-452-5p, hsa-miR-4676-3p, hsa-miR-4677-3p, hsa-miR-4689, hsa-miR-4703-3p, hsa-miR-4717-3p, hsa-miR-4774-3p, hsa-miR-487b-3p,
hsa-miR-494-3p, hsa-miR-499a-5p, hsa-miR-515-3p, hsa-miR-519e-3p, hsa-miR-543, hsa-miR-550a-3p, hsa-miR-574-3p, hsa-miR-585-3p, hsa-miR-6085, hsa-miR-622, hsa-miR-642b-5p, hsa-miR-6759-5p, hsa-miR-6802-5p, hsa-miR-6813-5p, hsa-miR-6841-5p, hsa-miR-6853-5p, hsa-miR-6862-5p, hsa-miR-6866-5p, hsa-miR-6883-3p, hsa-miR-7-1-3p, hsa-miR-7-5p, hsa-miR-892c-3p, hsa-miR-9-3p, hsa-miR-9-5p, hsa-miR-98-3p
